Organism: Rattus norvegicus
Source: miEAA, GO Annotations indirect mature

microRNAs (2):
- rno-miR-344b-1-3p
- rno-miR-144-3p

microRNA set: positive regulation of toll-like receptor signaling pathway (GO:0034123)
